Organism: Homo sapiens
Source: DisGeNET, curated associations
Class: Finding

Associated genes (8):
- ATRX (ATRX chromatin remodeler): score 0.30; CTD; 1 papers
- BCL2L1 (BCL2 like 1): score 0.30; CTD; 1 papers
- CASP3 (caspase 3): score 0.30; CTD; 1 papers
- CBL (Cbl proto-oncogene): score 0.30; CTD; 1 papers
- CHRM3 (cholinergic receptor muscarinic 3): score 0.30; CTD; 1 papers
- GPX4 (glutathione peroxidase 4): score 0.30; CTD; 1 papers
- HSD3B2 (hydroxy-delta-5-steroid dehydrogenase, 3 beta- and steroid delta-isomerase 2): score 0.30; CTD; 1 papers
- INSL3 (insulin like 3): score 0.30; CTD; 2 papers

Disease: Inguinal Cryptorchidism
UMLS: C1563731
